# CHST12

Organism: Homo sapiens
Source: Harmonizome dataset Pathway Commons Protein-Protein Interactions
Set type: interacting protein
Association: protein-protein associations from low-throughput or high-throughput protein-protein interaction data
Measurement: association by data aggregation

carbohydrate (chondroitin 4) sulfotransferase 12. The protein encoded by this gene belongs to the sulfotransferase 2 family. It is localized to the golgi membrane, and catalyzes the transfer of sulfate to position 4 of the N-acetylgalactosamine (GalNAc) residue of chondroitin and desulfated dermatan sulfate. Chondroitin sulfate constitutes the predominant proteoglycan present in cartilage, and is distributed on the surfaces of many cells and extracellular matrices. Alternatively spliced transcript variants differing only in their 5' UTRs have been found for this gene. [provided by RefSeq, Aug 2011] (NCBI Entrez Gene Database, 55501)

Genes (10):
BCAN, BGN, CSPG4, CSPG5, DCN, NCAN, NRF1, UBC, UGGT1, VCAN

Link: http://www.ncbi.nlm.nih.gov/gene/55501
